necrostatin-1
Homo sapiens, Harmonizome dataset CTD Gene-Chemical Interactions

Link: http://ctdbase.org/detail.go?type=chem&acc=C507699
Set type: chemical
Association: gene-chemical associations by manual literature curation
Measurement: association by literature curation

Genes (7):
- BID (BH3 interacting domain death agonist)
- BAX (BCL2 associated X, apoptosis regulator)
- CASP3 (caspase 3)
- PMAIP1 (phorbol-12-myristate-13-acetate-induced protein 1)
- GPT (glutamic--pyruvic transaminase)
- RIPK3 (receptor interacting serine/threonine kinase 3)
- AIFM1 (apoptosis inducing factor mitochondria associated 1)
